Organism: Homo sapiens
Source: Harmonizome dataset GO Cellular Component Annotations 2015
Set type: cellular component

Genes (9):
- APC (APC regulator of Wnt signaling pathway)
- APC2 (APC regulator of Wnt signaling pathway 2)
- CDH1 (cadherin 1)
- CDH2 (cadherin 2)
- CTNNA1 (catenin alpha 1)
- CTNNB1 (catenin beta 1)
- JUP (junction plakoglobin)
- NECTIN1 (nectin cell adhesion molecule 1)
- SMAD7 (SMAD family member 7)

Set: catenin complex
Complex of peripheral cytoplasmic proteins (alpha-, beta- and gamma-catenin) that interact with the cytoplasmic region of uvomorulin/E-cadherin to connect it to the actin cytoskeleton. (Gene Ontology, GO_0016342)
Link: http://amigo.geneontology.org/amigo/term/GO:0016342
